Organism: Homo sapiens
Source: Probes & Drugs

Targets (7):
- ALDH1A1 (aldehyde dehydrogenase 1 family member A1): biochemical pActivity 4.65
- FTL (ferritin light chain): biochemical pActivity 4.5
- HSD17B10 (hydroxysteroid 17-beta dehydrogenase 10): biochemical pActivity 5.9
- MAPT (microtubule associated protein tau): biochemical pActivity 4.8
- PKM (pyruvate kinase M1/2): biochemical pActivity 4.4
- POLB (DNA polymerase beta): biochemical pActivity 4.35
- TSHR (thyroid stimulating hormone receptor): biochemical pActivity 5.8

Compound: PD226423
